# BITHIONOL

Organism: Homo sapiens
Source: Probes & Drugs

Targets (73):
- ADORA2A (adenosine A2a receptor): cellular pActivity 6.06
- ADORA3 (adenosine A3 receptor): biochemical pActivity 5.54; cellular pActivity 6.2
- ADRA1A (adrenoceptor alpha 1A): cellular pActivity 5.54
- ADRA2A (adrenoceptor alpha 2A): biochemical pActivity 4.62; cellular pActivity 5.63
- ADRA2B (adrenoceptor alpha 2B): cellular pActivity 6.08
- ADRA2C (adrenoceptor alpha 2C): cellular pActivity 5.78
- ALDH1A1 (aldehyde dehydrogenase 1 family member A1): biochemical pActivity 4.62
- ALOX12 (arachidonate 12-lipoxygenase, 12S type): biochemical pActivity 5.7
- ALOX15 (arachidonate 15-lipoxygenase): biochemical pActivity 4.8
- AMPC: biochemical pActivity 4.6
- AR (androgen receptor): biochemical pActivity 4.88
- BLM (BLM RecQ like helicase): biochemical pActivity 4.5
- CAPN2 (calpain 2): inhibitor
- CASP1 (caspase 1): biochemical pActivity 4.6
- CASP7 (caspase 7): biochemical pActivity 4.6
- CHRM1 (cholinergic receptor muscarinic 1): cellular pActivity 5.51
- CYP3A4 (cytochrome P450 family 3 subfamily A member 4): biochemical pActivity 4.8
- DRD1 (dopamine receptor D1): biochemical pActivity 4.89
- DRD3 (dopamine receptor D3): biochemical pActivity 4.99; cellular pActivity 5.61
- EGFR (epidermal growth factor receptor): cellular pActivity 6.21
- ERBB2 (erb-b2 receptor tyrosine kinase 2): cellular pActivity 5.67
- ERVW-1 (endogenous retrovirus group W member 1, envelope): biochemical pActivity 5.21
- ESR1 (estrogen receptor 1): inhibitor; biochemical pActivity 5.4
- ESR2 (estrogen receptor 2): inhibitor; biochemical pActivity 5.09
- FTL (ferritin light chain): biochemical pActivity 4.58
- GDI1 (GDP dissociation inhibitor 1): biochemical pActivity 4.34
- GROL: biochemical pActivity 5.13
- GROS: biochemical pActivity 5.13
- HIF1A (hypoxia inducible factor 1 subunit alpha): biochemical pActivity 4.85
- HPGD (15-hydroxyprostaglandin dehydrogenase): biochemical pActivity 4.53
- HSD17B10 (hydroxysteroid 17-beta dehydrogenase 10): biochemical pActivity 4.5
- HSPD1 (heat shock protein family D (Hsp60) member 1): biochemical pActivity 5.55
- HSPE1 (heat shock protein family E (Hsp10) member 1): biochemical pActivity 5.55
- HTR1A (5-hydroxytryptamine receptor 1A): biochemical pActivity 4.95; cellular pActivity 5.38
- HTR2B (5-hydroxytryptamine receptor 2B): cellular pActivity 5.27
- HTR2C (5-hydroxytryptamine receptor 2C): cellular pActivity 5.2
- HTT (huntingtin): biochemical pActivity 4.92
- KCNH2 (potassium voltage-gated channel subfamily H member 2): biochemical pActivity 4.89
- KCNT1 (potassium sodium-activated channel subfamily T member 1): agonist; biochemical pActivity 5.5
- KDM4E (lysine demethylase 4E): biochemical pActivity 4.45
- KMT2A (lysine methyltransferase 2A): biochemical pActivity 4.55
- LCK (LCK proto-oncogene, Src family tyrosine kinase): cellular pActivity 5.65
- LEF: biochemical pActivity 5.5
- LMNA (lamin A/C): biochemical pActivity 5.38
- M1AAP: biochemical pActivity 4.37
- MAPK1 (mitogen-activated protein kinase 1): biochemical pActivity 4.8
- MAPK14 (mitogen-activated protein kinase 14): biochemical pActivity 6.5
- MAPT (microtubule associated protein tau): biochemical pActivity 5.0
- MCL1 (MCL1 apoptosis regulator, BCL2 family member): inhibitor; biochemical pActivity 5.72
- MEN1 (menin 1): biochemical pActivity 4.55
- NAPEPLD (N-acyl phosphatidylethanolamine phospholipase D): inhibitor; biochemical pActivity 4.97
- NR1I2 (nuclear receptor subfamily 1 group I member 2): biochemical pActivity 6.0; cellular pActivity 4.9
- OPRM1 (opioid receptor mu 1): biochemical pActivity 5.08; cellular pActivity 5.46
- PAFA: biochemical pActivity 4.8
- PDE3A (phosphodiesterase 3A): biochemical pActivity 4.78
- PGR (progesterone receptor): biochemical pActivity 6.22
- POLB (DNA polymerase beta): biochemical pActivity 4.65
- RECQL (RecQ like helicase): biochemical pActivity 4.45
- RORC (RAR related orphan receptor C): biochemical pActivity 4.8
- SLC22A1 (solute carrier family 22 member 1): cellular pActivity 5.53
- SLC22A2 (solute carrier family 22 member 2): cellular pActivity 5.72
- SLC22A3 (solute carrier family 22 member 3): cellular pActivity 5.26
- SLC47A1 (solute carrier family 47 member 1): cellular pActivity 5.28
- SLC47A2 (solute carrier family 47 member 2): cellular pActivity 5.18
- SLC6A2 (solute carrier family 6 member 2): biochemical pActivity 5.28; cellular pActivity 5.91
- SLC6A3 (solute carrier family 6 member 3): cellular pActivity 5.71
- TACR2 (tachykinin receptor 2): cellular pActivity 5.57
- TBXA2R (thromboxane A2 receptor): cellular pActivity 4.56
- TBXAS1 (thromboxane A synthase 1): cellular pActivity 5.74
- THRB (thyroid hormone receptor beta): biochemical pActivity 4.3
- TP53 (tumor protein p53): biochemical pActivity 4.5
- TSHR (thyroid stimulating hormone receptor): biochemical pActivity 4.5
- TTR (transthyretin): biochemical pActivity 5.79
